# Neratinib

Organism: Homo sapiens
Source: DSigDB
Evidence: PubChem bioassay activity

Targets (1):
- YES1 (YES proto-oncogene 1, Src family tyrosine kinase): Potency 0.0137 uM
